# Gda

Organism: Mus musculus
Source: miEAA, miRTarBase mature

microRNAs (9):
mmu-miR-3057-3p mmu-miR-207 mmu-miR-1894-5p mmu-miR-692 mmu-miR-290a-5p mmu-miR-188-3p mmu-miR-712-5p mmu-miR-324-3p mmu-miR-292a-5p
